hereditary spastic paraplegia 17
Xenopus tropicalis, Alliance of Genome Resources disease annotations

A hereditary spastic paraplegia that has material basis in mutation in the BSCL2 gene on chromosome 11q12.

Identifier: DOID:0110770
Synonyms: autosomal dominant spastic paraplegia 17; autosomal dominant spastic paraplegia type 17; Silver spastic paraplegia syndrome; Silver syndrome; spastic paraplegia 17; spastic paraplegia-amyotrophy of hands and feet
Parent terms: is a autosomal dominant disease; is a hereditary spastic paraplegia
Evidence codes: IEA electronic annotation

Associated genes (1):
- bscl2 (Berardinelli-Seip congenital lipodystrophy 2 (seipin)): implicated via orthology, IEA based on BSCL2 (Hsa)
